# dimethylglycine dehydrogenase activity

Organism: Homo sapiens
Source: Gene Ontology annotations
Aspect: molecular function
Evidence codes: IBA biological aspect of ancestor; IEA electronic annotation; IMP mutant phenotype; TAS traceable author statement

Catalysis of the reaction: N,N-dimethylglycine + electron-transfer flavoprotein + H2O = sarcosine + formaldehyde + reduced electron-transfer flavoprotein.

Genes annotated directly (1):
- DMGDH (dimethylglycine dehydrogenase): enables, IMP PMID:11231903; TAS; IEA; IBA

Identifier: GO:0047865
Parent terms: is a oxidoreductase activity, acting on the CH-NH group of donors, flavin as acceptor
